Organism: Homo sapiens
Source: miEAA, GO Annotations indirect mature

microRNAs (162):
hsa-let-7a-3p, hsa-let-7b-3p, hsa-let-7b-5p, hsa-let-7f-1-3p, hsa-let-7i-3p, hsa-miR-1-3p, hsa-miR-106b-3p, hsa-miR-1226-3p, hsa-miR-1229-3p, hsa-miR-124-3p, hsa-miR-125b-5p, hsa-miR-1272, hsa-miR-1273h-5p, hsa-miR-1277-5p, hsa-miR-1284, hsa-miR-1294, hsa-miR-1304-3p, hsa-miR-1343-3p, hsa-miR-1343-5p, hsa-miR-137-3p, hsa-miR-146a-5p, hsa-miR-149-5p, hsa-miR-1539, hsa-miR-16-5p, hsa-miR-17-5p,
hsa-miR-183-3p, hsa-miR-185-5p, hsa-miR-190a-3p, hsa-miR-193b-3p, hsa-miR-199a-3p, hsa-miR-199b-3p, hsa-miR-205-5p, hsa-miR-20a-5p, hsa-miR-216a-5p, hsa-miR-216b-3p, hsa-miR-222-5p, hsa-miR-2681-5p, hsa-miR-26b-5p, hsa-miR-296-3p, hsa-miR-29b-3p, hsa-miR-300, hsa-miR-30b-3p, hsa-miR-30c-1-3p, hsa-miR-30c-2-3p, hsa-miR-3122, hsa-miR-3124-3p, hsa-miR-3127-3p, hsa-miR-3129-5p, hsa-miR-3134, hsa-miR-3150a-3p,
hsa-miR-3150b-3p, hsa-miR-3175, hsa-miR-324-3p, hsa-miR-326, hsa-miR-329-3p, hsa-miR-330-5p, hsa-miR-331-5p, hsa-miR-335-5p, hsa-miR-34a-5p, hsa-miR-3605-3p, hsa-miR-362-3p, hsa-miR-3654, hsa-miR-3689a-3p, hsa-miR-3689b-3p, hsa-miR-3689c, hsa-miR-3692-3p, hsa-miR-377-5p, hsa-miR-378c, hsa-miR-381-3p, hsa-miR-3913-5p, hsa-miR-3939, hsa-miR-3941, hsa-miR-409-3p, hsa-miR-4306, hsa-miR-432-5p,
hsa-miR-4452, hsa-miR-4464, hsa-miR-4477b, hsa-miR-448, hsa-miR-4496, hsa-miR-450a-1-3p, hsa-miR-4534, hsa-miR-4644, hsa-miR-4666a-3p, hsa-miR-4667-5p, hsa-miR-4680-5p, hsa-miR-4683, hsa-miR-4693-3p, hsa-miR-4695-3p, hsa-miR-4700-5p, hsa-miR-4748, hsa-miR-4760-3p, hsa-miR-4772-3p, hsa-miR-4784, hsa-miR-4789-5p, hsa-miR-4796-5p, hsa-miR-4802-5p, hsa-miR-491-5p, hsa-miR-5007-3p, hsa-miR-5011-5p,
hsa-miR-505-3p, hsa-miR-505-5p, hsa-miR-514a-5p, hsa-miR-5187-5p, hsa-miR-5192, hsa-miR-5197-5p, hsa-miR-539-5p, hsa-miR-5571-5p, hsa-miR-574-5p, hsa-miR-603, hsa-miR-6086, hsa-miR-615-3p, hsa-miR-637, hsa-miR-649, hsa-miR-6509-5p, hsa-miR-651-3p, hsa-miR-6513-5p, hsa-miR-6516-3p, hsa-miR-652-3p, hsa-miR-655-5p, hsa-miR-656-3p, hsa-miR-6722-5p, hsa-miR-6731-5p, hsa-miR-6736-3p, hsa-miR-6740-5p,
hsa-miR-6742-3p, hsa-miR-6746-5p, hsa-miR-6756-3p, hsa-miR-6763-5p, hsa-miR-6774-3p, hsa-miR-6779-5p, hsa-miR-6780a-5p, hsa-miR-6783-3p, hsa-miR-6787-3p, hsa-miR-6788-5p, hsa-miR-6793-3p, hsa-miR-6825-5p, hsa-miR-6826-3p, hsa-miR-6845-3p, hsa-miR-6852-5p, hsa-miR-6875-3p, hsa-miR-6878-5p, hsa-miR-6890-3p, hsa-miR-6894-5p, hsa-miR-7-5p, hsa-miR-7154-3p, hsa-miR-7155-5p, hsa-miR-744-5p, hsa-miR-765, hsa-miR-766-5p,
hsa-miR-769-5p, hsa-miR-8082, hsa-miR-8085, hsa-miR-8089, hsa-miR-8485, hsa-miR-887-5p, hsa-miR-92a-3p, hsa-miR-92b-3p, hsa-miR-936, hsa-miR-939-3p, hsa-miR-939-5p, hsa-miR-98-3p

microRNA set: histone H3K36 demethylase activity (GO:0051864)
